Gna14
Mus musculus, miEAA, miRTarBase mature

microRNAs (4):
mmu-miR-24-3p, mmu-miR-296-3p, mmu-miR-743a-3p, mmu-miR-743b-3p
